Organism: Homo sapiens
Source: miEAA, miRWalk GO mature

microRNAs (5):
hsa-miR-26b-5p hsa-miR-98-5p hsa-miR-335-5p hsa-let-7f-5p hsa-miR-142-3p

microRNA set: GO0005184 neuropeptide hormone activity
